Organism: Gallus gallus
Source: Gene Ontology annotations
Aspect: biological process
Evidence codes: IEA electronic annotation

Genes annotated directly (3):
- HMOX1 (heme oxygenase 1): involved in, IEA
- NCKAP1L (NCK associated protein 1 like): involved in, IEA
- RPS24 (ribosomal protein S24): involved in, IEA

Further genes annotated to more specific terms (37):
- HBA1 (hemoglobin subunit alpha 1)
- RACGAP1 (Rac GTPase activating protein 1)
- TATDN3 (TatD DNase domain containing 3)
- KIT (KIT proto-oncogene, receptor tyrosine kinase)
- BAP1 (BRCA1 associated protein 1)
- KCNQ1 (potassium voltage-gated channel subfamily Q member 1)
- SERPINB10B (serpin peptidase inhibitor, clade B (ovalbumin), member 10 B)
- DYRK3 (dual specificity tyrosine phosphorylation regulated kinase 3)
- DMTN (dematin actin binding protein)
- HEATR3 (HEAT repeat containing 3)
- HBBR (hemoglobin beta, subunit rho)
- ACE (angiotensin I converting enzyme)
- CDIN1 (CDAN1 interacting nuclease 1)
- HBZ (hemoglobin subunit zeta)
- HBB
- BCL6 (BCL6 transcription repressor)
- HSPA9 (heat shock protein family A (Hsp70) member 9)
- UBA5 (ubiquitin like modifier activating enzyme 5)
- SLC25A40 (solute carrier family 25 member 40)
- ZFPM1 (zinc finger protein, FOG family member 1)
- MFHAS1 (malignant fibrous histiocytoma amplified sequence 1)
- SLC25A38 (solute carrier family 25 member 38)
- MED1 (mediator complex subunit 1)
- IKZF1 (IKAROS family zinc finger 1)
- UFL1 (UFM1 specific ligase 1)
- HBE1 (hemoglobin subunit epsilon 1)
- FAM210B (family with sequence similarity 210 member B)
- ABCB10 (ATP binding cassette subfamily B member 10)
- CDK5RAP3 (CDK5 regulatory subunit associated protein 3)
- KMT2E (lysine methyltransferase 2E)
- HBE (hemoglobin subunit epsilon)
- JAK2 (Janus kinase 2)
- SH2B3 (SH2B adaptor protein 3)
- LYAR (Ly1 antibody reactive)
- HBAD (hemoglobin alpha, subunit D)
- MYB (MYB proto-oncogene, transcription factor)
- NEMP1 (nuclear envelope integral membrane protein 1)

GO term: erythrocyte homeostasis
Any process of regulating the production and elimination of erythrocytes within an organism.
Identifier: GO:0034101
Synonyms: RBC homeostasis; red blood cell homeostasis
Parent terms: is a myeloid cell homeostasis
Child terms with annotated genes: erythrocyte differentiation (38)
